Set: dnaja2
Species: Homo sapiens
Database: Harmonizome dataset GeneRIF Biological Term Annotations
Description: DnaJ (Hsp40) homolog, subfamily A, member 2. The protein encoded by this gene belongs to the evolutionarily conserved DNAJ/HSP40 family of proteins, which regulate molecular chaperone activity by stimulating ATPase activity. DNAJ proteins may have up to 3 distinct domains: a conserved 70-amino acid J domain, usually at the N terminus; a glycine/phenylalanine (G/F)-rich region; and a cysteine-rich domain containing 4 motifs resembling a zinc finger domain. The product of this gene works as a cochaperone of Hsp70s in protein folding and mitochondrial protein import in vitro. [provided by RefSeq, Jul 2008] (NCBI Entrez Gene Database, 10294)
Set type: biological term
Association: gene-biological term associations from literature-supported statements describing functions of genes
Measurement: association by literature curation

Genes (5):
- KCNH2 (potassium voltage-gated channel subfamily H member 2)
- DNAJB1 (DnaJ heat shock protein family (Hsp40) member B1)
- DNAJB4 (DnaJ heat shock protein family (Hsp40) member B4)
- DNAJA1 (DnaJ heat shock protein family (Hsp40) member A1)
- DNAJA2 (DnaJ heat shock protein family (Hsp40) member A2)
